# aggressive behavior

Organism: Bos taurus
Source: Gene Ontology annotations
Aspect: biological process
Evidence codes: IEA electronic annotation

A behavioral interaction between organisms in which one organism has the intention of inflicting physical damage on another individual.

Genes annotated directly (1):
- UCN3 (urocortin 3): involved in, IEA

Further genes annotated to more specific terms (2):
- OXT (oxytocin/neurophysin I prepropeptide)
- AVP (arginine vasopressin)

Identifier: GO:0002118
Synonyms: aggression
Parent terms: is a behavior
Child terms with annotated genes: maternal aggressive behavior (2)
